neurodevelopmental disorder with microcephaly, seizures, and cortical atrophy
Mus musculus, Alliance of Genome Resources disease annotations

An autosomal recessive intellectual developmental disorder characterized by severe global developmental delay with poor motor and intellectual function apparent soon after birth; postnatal progressive microcephaly; and early-onset, frequent, and often intractable seizures that has material basis in homozygous or compound heterozygous mutation in the VARS1 gene on chromosome 6p21.

Identifier: DOID:0070755
Synonyms: NDMSCA; VARS1-related condition
Parent terms: is a autosomal recessive intellectual developmental disorder
Evidence codes: IEA electronic annotation

Associated genes (1):
- Vars1 (valyl-tRNA synthetase 1): implicated via orthology, IEA based on VARS1 (Hsa)
